GO term: nucleolar ribonuclease P complex
Species: Candidozyma auris
Database: Gene Ontology annotations
Description: A ribonuclease P complex located in the nucleolus of a eukaryotic cell, where it catalyzes the 5' endonucleolytic cleavage of precursor tRNAs to yield mature tRNAs. Eukaryotic nucleolar ribonuclease P complexes generally contain a single RNA molecule that is necessary but not sufficient for catalysis, and several protein molecules.
Identifier: GO:0005655
Synonyms: nucleolar RNase P complex
Parent terms: is a multimeric ribonuclease P complex; is a nuclear protein-containing complex; part of nucleolus
Aspect: cellular component
Evidence codes: IEA electronic annotation

Genes annotated directly (1):
- B9J08_003474: part of, IEA
